Genes DP vs. P, dataset: c381df277b23e10814307c339349188a
Homo sapiens, Enrichr library Enrichr Users Contributed Lists 2020

Set type: gene lists contributed by users
Resource: https://maayanlab.cloud/Enrichr

Genes (85):
PRM2, GLO1, MYH4, BPIFB1, LIPF, LYG1, IGLC2, ACTN3, BPIFB6, RCN3, BPIFB4, SCGB1C1, TNP2, CFD, RPL21, MUC5AC, CDHR4, OBP2B, PYGM, ATP2A1, BPIFB2, RPSA, BGLAP, KRT1, REG3G,
TSPAN1, IGLC3, CHAD, CASQ1, JCHAIN, MT-TQ, BGN, INSL3, MT-ATP8, SPARC, MUC19, ENO3, COL1A1, MFAP4, GPX6, OBP2A, RPSA2, PRSS33, SERPINF1, TFF1, HSPB8, PIP, CD177, DMBT1, VMO1,
NDUFS5, SERPINH1, CALB2, MYL1, CYP2E1, SCGB1C2, IGLC6, IGKC, BPIFB3, BPIFA2, ISG15, IGLC7, PPBP, LGALS3BP, S100Z, CRISP3, CXCL13, NUPR1, ATP6V0C, PRM1, MYH1, ELN, GLYCAM1, TFF2, ACTN2,
PVALB, RPS18, COL6A1, TMEM38A, STBD1, COL1A2, WFDC2, AQP1, ADH7, COL3A1
